Musa AAB Group: curated Gene Ontology annotations
Source: UniProt-GOA
Evidence codes: IDA direct assay

zinc ion binding (molecular function, GO:0008270)
- ASR1 (Abscisic stress ripening): enables, IDA PMID:21327389
